flap endonuclease activity (GO:0048256)
Saccharomyces cerevisiae, YeastEnrichr library GO Molecular Function 2018

Set type: genes annotated to a Gene Ontology molecular function

Genes (9):
DIN7, DNA2, EXO1, MKT1, MUS81, RAD27, SLX1, SLX4, YEN1
